Organism: Homo sapiens
Source: miEAA, NPInter precursor

microRNAs (4):
- hsa-mir-181c
- hsa-mir-181d
- hsa-mir-448
- hsa-mir-598

microRNA set: CALM2
